Organism: Homo sapiens
Source: Enrichr library ChEA 2022
Set type: target genes near binding peaks of a transcription factor in ChIP experiments
Resource: https://maayanlab.cloud/chea3/

Genes (173):
ABAT ACADM ACADVL ALDH5A1 ANP32E ANTXR1 APOE ARHGEF2 ARID3B ARL6IP4 ARL6IP6 ARMCX3 ATF3 ATP2B4 ATP2C1 BICD1 BTRC CALU CBR4 CCND2 CCNI CD99L2 CDC37L1 CENPF CHD3
CLCN5 CLEC11A COG5 COL1A1 CSNK1G1 CTCFL CTSB CXCR4 CYB5D1 DACT1 DCLRE1A DDIT3 DKK2 DLC1 DLX5 DNAJC16 DNAJC5 DUSP16 DUSP5 DUSP6 DYNC2LI1 EEF1A1 EFNA1 EGR2 ELL2
ENPP4 ETFB ETV5 FAM43B FAM89A FBXO16 FCHSD2 FKBP14 FSTL1 FXR1 GABARAPL1 GABRA2 GFRA2 GNAI3 GPSM3 GTF2IRD2 HBA2 HBQ1 HMCN1 HOMER1 HOXA9 HSPA1A IFRD1 IGF2BP1 IGSF9
INSM1 IQGAP2 ITGB1 ITSN1 JUN KCNE3 LEF1 LIG4 LOX LRCH2 LRRC59 LYPD1 MAOA MAPKAPK2 MARCKS MAT2B MORF4L2 MPPE1 MYLK NAT9 NAV1 NEBL NES NHLRC2 NLK
NOTCH2 NRG1 NRP1 NUCKS1 NUDT4 NUTF2 P4HA2 PAG1 PAX3 PCNA PDCD11 PICALM PLEKHA8 PNRC2 PODXL POLR1D POU3F2 PPP3CB PRAME PRRX1 PTPRG RAB2B RAB3B RASSF5 RBM24
RGMB RHOBTB3 ROBO2 RRAS2 RRM2 RYBP S100A13 SATB2 SEC24D SERF1A SFXN3 SGK3 SHMT2 SIX1 SLC2A3 SLC3A2 SLC9D1 SMAD1 SMOX SNAP25 SPA17 SSBP2 ST8SIA4 STARD4 STAT3
STUB1 STX6 TACC1 TBL1X TCF4 TFAP2A TMEFF2 TMEM59 TMEM69 TMEM79 TPM3 TRERF1 TRPM4 TSC22D3 UBQLN1 USP13 VCF1 WDR26 WT1 WWTR1 ZNF33A ZNF354A ZNF462

Gene list: WT1 19549856 ChIP-ChIP CCG9911 Human
Study: PMID:19549856
